Organism: Homo sapiens
Source: ChEA3 tissue library, endocrine glands
Content: genes co-expressed with the factor in samples of this tissue

Co-expressed genes (300):
UNC13A, IGLON5, SLC6A17, ACTL6B, TMTC1, OLFM1, CDK5R2, PTPRN, SNAP25, LHFPL4, EIF4E1B, CYP1A1, TRIM43CP, PRB4, CDSN, ATP1A3, AKAIN1, CA10, CXCL12, CACNG7, FABP5, BMP5, SCRT2, CEMIP, CPLX2,
HMGCLL1, ATP2B2, RELL2, RP11-314N2.2, SPSB1, PTPRT, CTD-2105E13.6, NR2F2, ST8SIA5, SCRT1, RNF213, DHRS2, AC026369.1, CYP26B1, ETS2, RIIAD1, ENC1, SAMD14, AP3B2, NUAK1, NMNAT2, INA, CCDC92B, PLA2G3, EFEMP1,
SYT4, AQP3, CCK, SCG3, POPDC2, GUCY1B2, FBXO2, HAPLN2, PCDHGB4, SIGLEC5, HCN2, SHISAL1, LYPD6B, EFNB1, C11orf91, TMEM200C, GDF3, SREBF2, DIRAS1, LGI2, CHGA, ATP10D, LRRC4, STARD4, FIBCD1,
KCTD17, SYN1, HTR1F, XKR7, KCNS2, MARCHF4, EMILIN2, LRRC4B, CADM4, KIF5A, TEAD2, MBOAT7, THSD7A, SPTBN4, CFB, LRFN2, APLP1, GADD45A, BRSK1, SYNPO, PARP1, KLHL29, NLGN2, MMP9, RAB11FIP5,
PAX9, PNPLA6, KREMEN2, MCC, TMEM185B, NCAM2, SCMH1, GDAP1L1, CDH23, PTHLH, CRIM1, HSPB8, NCKIPSD, OLFM2, SLC38A2, TRPV6, RAB6D, PCDHA13, PRKCG, MAFK, RALB, TMEM198, KDSR, SEMA7A, KCNA3,
FMN2, ASPHD1, UBE2D1, SLC49A4, CTIF, SERPINE1, DAXX, GRIN1, SCAMP5, PAQR4, GPR158, PPP4R4, RP11-752G15.4, IL4R, KIF26B, GLCE, NPPB, SLC4A3, ADGRB1, AC018892.9, FOXL2, ANKRD52, FBXO41, GBP3, MEGF8,
CYCSP6, OCRL, AC010731.4, SLC35F6, MAPK8IP2, MAGEE1, NCF2, PTGES, TMEM151B, IPMK, TRIM8, ADGRG6, PROB1, GPR42, PRRC2B, MAF, KIAA0930, EID2, BRPF3, B4GALT6, SLC9A1, TMEM273, NHERF1, LAMB2, VASH2,
MACIR, NHSL3, MAFB, CDH2, PGM1, TMEM121B, PCDHA11, CACNA1B, RTN4, AC138969.4, TPSD1, CHRNA4, PTMS, CLTB, CLUH, SEPTIN9, CAPN2, PIP5K1C, AP1B1, SLC4A2, SYP, PITPNM2, EDN2, RAB19, ANKRD13B,
ABHD8, PRLR, ROR1, ARL6IP1, MSC, SESN2, TFE3, KCNH2, IGKV2OR2-10, SEZ6L2, TOM1, VMO1, YPEL2, NDRG1, YPEL5, GAD1, SEC14L1, FAM168B, XXBAC-BPG116M5.17, NF2, TRIM67, PLEKHM2, CH17-140K24.5, C2CD2, EFNB3,
FASN, PTGS1, GNAO1, SPTBN2, KANSL1L, GRP, GCH1, SYNGR3, CISD1, BCAR1, NEK7, FOXO3B, NEFH, HMGXB3, SV2A, KCND3, ARHGEF37, SRRM3, MGAT5, PAX1, TRPC7, ADRA2C, PABPC1L2B, MADD, HCG4P7,
FAIM2, CRIPTOP7, SLAIN2, ELOVL4, PEPD, EPOP, ITGA1, FILIP1L, DNMBP, PAK2, FLRT3, CAB39L, PTPN23, FBXL16, MTMR11, LEPROT, TMEM61, DLGAP3, NAPB, MAPT, TMEM179, ITGAV, HS6ST1, PDZRN3, PGR,
TNIP1, YTHDF1, LYNX1, KIF13B, SLAIN1, RARRES2, GPC1, PCDHGB2, GGN, MAGEB17, DAPK3, TRIM47, CTPS1, TNFRSF12A, RAB7A, RAB22A, SLC37A3, RGS4, ARHGEF40, EPHB2, OXTR, ADAT3, TCN1, FABP5P7, CACNA1H

Transcription factor: ZNF503 (zinc finger protein 503)
